Organism: Homo sapiens
Source: Enrichr library DSigDB
Set type: genes related to a drug: targets, kinase assay hits, perturbation signatures and literature links
Resource: http://tanlab.ucdenver.edu/DSigDB/DSigDBv1.0/

Genes (30):
ALB ALDH1A1 CAT CD86 CDKN1A CEBPA CXCL8 CYP1A2 CYP2C9 ESR1 HSPA5 IGF1 IL1B JUN MAPK1 MAPK10 MAPK3 MAPK8 MMP9 NFE2L2 NFKB1 NQO1 PPARG RB1 RB1CC1
RELA SOD2 TNF TP53 TRAF2

Set: dicumarol CTD 00005515
